Organism: Homo sapiens
Source: ChEA3 tissue library, skin
Content: genes co-expressed with the factor in samples of this tissue

Co-expressed genes (300):
ARID1B, HOOK3, PCF11, ZNF652, TET3, DAAM1, ETV3, KLF8, CYP3A5, RIC3, AFF1, BCL11B, TANC1, EMP2, SH3BP2, PLEKHA1, WDFY2, LRIG2, HYCC2, TET2, ATAD2B, MAP3K1, NFATC3, GRHL2, CFLAR,
BCL6, PIAS2, TIAM1, ARIH1, KMT2E, FOSL2, HLA-DQA1, CLIP1, RPS6KA5, UVSSA, ARAP2, ZNF264, HOMER2, GPR157, HNRNPA1P54, ZNF26, PIK3C2B, ZNF431, ZBTB25, KDM2B, EPPK1, DOCK9, MRTFB, GAN, HDAC4,
PTGER3, MAF, RABGAP1L, RORA, TNRC6B, UBN2, FBXW7, PDZD2, NOVA1, KDM2A, CREBBP, ARPIN, FAM135A, HIPK1, TAF1, SMARCA2, OTUD7A, ZNF273, NFIB, DDI2, NEBL, ABLIM1, CSF2RB, PPARGC1B, TULP4,
EMCN, SIAH1, ZC3H6, RNF149, BICRAL, BCL11A, PPM1L, MPP7, TPRG1, SH3RF2, FGFR2, MAST4, DLG2, ZNF506, ATXN7, KCNMB1, RAB2B, PER2, SLC15A1, RELCH, N4BP2L1, AQP3, MS4A2, TNFRSF19, KLLN,
P2RY14, BAZ2B, CD47, PLA2G4D, MED13L, NCOA2, SLC35A3, TFAP2A, REL, RBM33, DMAC2L, TMPPE, LY75, MAFB, ZBTB20, P2RY1, HAL, HIPK3, CACNA1A, UBE4B, CD1A, MARCHF1, GLB1L3, AC025335.1, TTC22,
CPEB2, PDCD4, GCSAM, MBTD1, ZBTB43, EXPH5, SLITRK4, YPEL2, ARHGEF26, NFAT5, VPS36, CHST12, SLC28A3, KLF3, SLC16A10, RC3H1, KLF5, AXIN2, DSG1, AADACL2, DYRK1A, L3MBTL4, EXOSC6, GPLD1, NHLRC2,
RALGAPA2, BRWD3, ATF7IP, SLC22A5, CD1E, ZNF333, DSC3, ANKRD12, CLEC2A, CNOT6L, ANK3, CLEC5A, TRIM72, AFTPH, IQANK1, LRATD1, ITM2B, KIAA1328, GRIP1, GDPGP1, NIPAL1, DLG5, FOXN3, HECA, TMEM65,
CPEB3, INTS6, ADAMTSL3, SVIL, POU2F3, CDC42SE2, BTBD9, GATA3, CNKSR3, PARP15, PCMTD1, CENPP, LRRC1, NAB1, ENDOU, CARD8, RAB3D, KIAA1671, PPIAL4G, SLC22A3, PROM2, HLF, CACNB4, EGR3, SLMAP,
PRRG4, TFAP2C, SASH1, STARD9, ATXN3, CLPX, CNTNAP3B, ZNF217, SFT2D2, KIF13A, KLRD1, ZNF891, ERN1, ITPRID2, RETREG1, C4orf36, SRD5A1, GLCCI1, MED13, PARD6B, MPZL3, TTC39B, PLEKHM3, NPIPB4, CLCN3,
ZC3H11A, LRRC8B, TFDP2, FNIP2, YTHDC2, KDM7A, NFIA, NECTIN4, PDE12, CLDN8, CLK1, NPY1R, RNPC3, ATP10B, SPTLC3, CDKL5, PERP, SIPA1L3, RCOR3, ID4, CD3G, P2RY13, SLC25A16, GATM, METTL21A,
CLK4, PPP4R3A, SMG1, RMND5A, CEP43, TMEM106B, SPRY1, NCBP3, FMR1, FHIP1A, ATP7A, NCOA3, TTC7B, RAB11FIP1, SHTN1, PNRC1, ZNF224, KANSL1, STK31, MSL2, BPIFC, EXOC6B, PCNX2, SSTR2, FEM1B,
TCAF2, ALDH2, ANO1, RP11-504P24.3, PGAP1, TC2N, ZNRF2, SMAD2, C16orf54, RASAL2, SERPINB13, IL33, CLEC7A, MAP4K5, TNFRSF13C, HACE1, MFSD6, CTNNBIP1, MKRN1, AGO4, MAPKAPK5, NOPCHAP1, HEATR5B, ZNF320, KIF21A

Transcription factor: RREB1 (ras responsive element binding protein 1)
